GBGT1 (Homo sapiens): relations recorded in curated interaction databases

GBGT1 interacts with ATF2 (BIND) [PMID 15546613]; E2F1 (BIND) [PMID 11799067]; E2F4 (BIND) [PMID 11799067, 15525513, 15782160]; JUN (BIND) [PMID 15546613]; MECP2 (BIND) [PMID 14633992]; NCOR1 (BIND) [PMID 15729358]; NCOR2 (BIND) [PMID 15729358]; PIAS2 (BIND) [PMID 15580267]; POLR2A (BIND) [PMID 15899964]; RBL2 (BIND) [PMID 15525513]; TAF1 (BIND) [PMID 15899964].